Organism: Homo sapiens
Source: Enrichr library Rummagene kinases
Set type: gene sets mined from supplementary tables of open-access papers
Resource: https://rummagene.com/

Genes (59):
BLM BRCA1 BRCA2 BRIP1 CENPX CHAF1A CHEK1 DCLRE1B DNA2 EME1 EXO1 FAAP24 FANCA FANCB FANCD2 FANCE FANCG FANCI FEN1 GEN1 H2AX JUNB LIG1 MAD2L2 MCM2
MCM4 MCM5 MCM6 MCM7 MSH2 NEIL3 NUDT1 PALB2 PCNA PER1 POLA2 POLD1 POLE POLE2 POLQ PRIM1 RAD18 RAD51 RAD54L RDM1 RECQL4 RFC2 RFC3 RFC4 RFC5
RMI1 RMI2 RNASEH2A RPA3 TOPBP1 UBE2T UNG XRCC2 XRCC3

Gene set: PMC9976330-mmc2.docx-0-Significant Different DDR-related Genes Compared With Uninvolved Tissues DDR1
Study: PMC9976330
